Therapeutic Target Database, successful target

Drugs by highest clinical status
Approved: Acetohydroxamic Acid (inhibitor)
Investigative: 3-(4-bromobenzyl)-1,1-dimethylselenourea (inhibitor); 1-cyclohexyl-1-isopropyl-3,3-dimethylselenourea (inhibitor); 3-dodecyl-1,1-dimethylthiourea (inhibitor); N-glycylglycinehydroxamic acid (inhibitor); 3-(4-bromophenyl)-1,1-dimethylthiourea (inhibitor)

Function: Catalyzes the hydrolysis of urea, leading to the production of carbon dioxide and ammonia. Allows many soil bacteria to use urea as a nitrogen source. An important virulence factor that improves survival of pathogenic bacteria under acidic conditions within the host and can also cause direct damage to the host tissue due to ammonia, CO2 or alkali production.
Class: Carbon-nitrogen hydrolase
Synonyms: Urease subunit alpha; Urea amidohydrolase subunit alpha
Gene: Bact ureC
Target: Bacterial Urease (Bact ureC)
